Disease: Usher syndrome type 1D
Species: Mus musculus
Database: Rat Genome Database disease ontology annotations
Description: An Usher syndrome type 1 that has material basis in homozygous or compound heterozygous mutation in the CDH23 gene on chromosome 10q22.
Identifier: DOID:0110831
Synonyms: USH1D; Usher syndrome, type ID
Parent terms: is a digenic disease; is a Usher syndrome type 1
Child terms with annotated genes: Usher Syndrome, Type ID/F (1)
Evidence codes: IAGP association of genotype and phenotype; ISO sequence orthology

Genes annotated directly (3):
- Pcdh15 (protocadherin 15): ISO from CTD; ISO from OMIM; ISO from ClinVar PMID:11398101
- Cdh23 (cadherin related 23 (otocadherin)): IAGP from MouseDO; IAGP PMID:11138008; ISO from CTD; 2 more
- Psap (prosaposin): ISO from ClinVar PMID:18429043
